# retinoic acid receptor signaling pathway (GO:0048384)

Organism: Sus scrofa
Source: miEAA, GO Annotations indirect mature

microRNAs (1):
ssc-miR-130b-3p
